# meiotic DNA repair synthesis

Organism: Mus musculus
Source: Gene Ontology annotations
Aspect: biological process
Evidence codes: IBA biological aspect of ancestor; IEA electronic annotation; IGI genetic interaction; IMP mutant phenotype

During meiosis, the synthesis of DNA proceeding from the broken 3' single-strand DNA end that uses the homologous intact duplex as the template.

Genes annotated directly (4):
- Spata22 (spermatogenesis associated 22): acts upstream of or within, IMP PMID:22011390 | involved in, IEA
- Sycp1 (synaptonemal complex protein 1): acts upstream of or within, IGI with Sycp3 (occurs in oocyte) PMID:22164254; IMP (occurs in oocyte) PMID:22164254 | involved in, IBA
- Sycp3 (synaptonemal complex protein 3): acts upstream of or within, IGI with Sycp1 (occurs in oocyte) PMID:22164254; IGI with Tex12 (occurs in oocyte) PMID:22164254
- Tex12 (testis expressed 12): acts upstream of or within, IGI with Sycp3 (occurs in oocyte) PMID:22164254; IMP (occurs in oocyte) PMID:22164254

Identifier: GO:0000711
Parent terms: is a DNA synthesis involved in DNA repair; is a meiosis I cell cycle process
